Organism: Homo sapiens
Source: Harmonizome dataset GWASdb SNP-Disease Associations
Set type: disease
Association: gene-disease associations by manual GWAS curation
Measurement: genetic association by data aggregation from genome-wide association and other genetic association studies

Genes (50):
- CRPPA (CDP-L-ribitol pyrophosphorylase A)
- AHCY (adenosylhomocysteinase)
- MCPH1 (microcephalin 1)
- GPA33 (glycoprotein A33)
- CFAP77 (cilia and flagella associated protein 77)
- CNTN4 (contactin 4)
- PTAR1 (protein prenyltransferase alpha subunit repeat containing 1)
- KDM4C (lysine demethylase 4C)
- MAGI2 (membrane associated guanylate kinase, WW and PDZ domain containing 2)
- RPTOR (regulatory associated protein of MTOR complex 1)
- AGBL1 (AGBL carboxypeptidase 1)
- WWC1 (WW and C2 domain containing 1)
- GPR75-ASB3 (GPR75-ASB3 readthrough)
- SCHIP1 (schwannomin interacting protein 1)
- SHANK1 (SH3 and multiple ankyrin repeat domains 1)
- DISP2 (dispatched RND transporter family member 2)
- CDK19 (cyclin dependent kinase 19)
- TMEM35A (transmembrane protein 35A)
- LOC647323
- UROC1 (urocanate hydratase 1)
- CNOT2 (CCR4-NOT transcription complex subunit 2)
- AVEN (apoptosis and caspase activation inhibitor)
- ASIC2 (acid sensing ion channel subunit 2)
- PCDH7 (protocadherin 7)
- ERLEC1 (endoplasmic reticulum lectin 1)
- RYR2 (ryanodine receptor 2)
- PDZRN4 (PDZ domain containing ring finger 4)
- SDK2 (sidekick cell adhesion molecule 2)
- MS4A15 (membrane spanning 4-domains A15)
- SLC36A1 (solute carrier family 36 member 1)
- CACNG4 (calcium voltage-gated channel auxiliary subunit gamma 4)
- KTN1 (kinectin 1)
- POU6F2 (POU class 6 homeobox 2)
- LOC339298 (uncharacterized LOC339298)
- ASB3 (ankyrin repeat and SOCS box containing 3)
- CDCP1 (CUB domain containing protein 1)
- PENK (proenkephalin)
- FAM169BP (family with sequence similarity 169 member B, pseudogene)
- LPP (LIM domain containing preferred translocation partner in lipoma)
- PRNT (prion locus lncRNA, testis expressed)
- ALDH9A1 (aldehyde dehydrogenase 9 family member A1)
- CKMT2 (creatine kinase, mitochondrial 2)
- KANK1 (KN motif and ankyrin repeat domains 1)
- ZBTB7C (zinc finger and BTB domain containing 7C)
- NPHP4 (nephrocystin 4)
- PPM1L (protein phosphatase, Mg2+/Mn2+ dependent 1L)
- PDZD2 (PDZ domain containing 2)
- ARMC9 (armadillo repeat containing 9)
- TMPRSS4 (transmembrane serine protease 4)
- FRMD4A (FERM domain containing 4A)

Set: prostatic hypertrophy
Link: http://jjwanglab.org/gwasdb/gwasdb2/gwasdb2/go_trait/DOID:11132
